# ELF5 (E74 like ETS transcription factor 5)

Organism: Homo sapiens
Source: ChEA3 tissue library, skin
Content: genes co-expressed with the factor in samples of this tissue

Co-expressed genes (300):
CCL28, PADI2, ELAPOR1, PPARGC1A, SCN7A, ATP1B1, PIGR, PYGM, TSPAN8, BTNL9, ACKR2, PRR4, TMPRSS11B, NFIA, MYBPC1, MUC21, NOSTRIN, SH3BGRL2, PRR27, AMPD1, CSRP3, MUC5B, ZNF345, ZMAT1, TNNT3,
MB, SLC12A2, SLN, ADAMTS9, KLHL40, NFIB, TMPRSS11A, ZG16B, XIRP1, CRISP3, ACTN2, ODAM, WHAMM, NRAP, AGBL1, MYH7, SGCG, AVPR1A, SMIM14, KLHL41, MUC7, PPP1R3A, STATH, ZFP14, TMEM213,
C6orf58, MANSC1, NAPG, AMY1C, BPIFB2, CMYA5, TC2N, TCN1, ZNF154, CRNN, RERG, L3MBTL4, CNGA1, SMYD1, FDCSP, MINDY2, AK9, IGF1, MYOT, PDCD4, SULT1E1, ACTA1, GGTA1P, GBP6, RHOQP2,
DMBT1, KRT4, KLHDC2, SLC60A1, ATP6V0A4, SERPINB11, RERGL, ITM2A, MYL2, SENP7, CTNNA3, CKM, NPY1R, LRRC36, GPR12, CYP4X1, NEB, ENO3, DMD, SMPX, ZNF713, NEBL, BARX2, TNNC1, LYZ,
PCBD2, TSPAN19, CNOT2, CASQ2, C8orf34, CPE, MYOM1, SLC22A3, ARID4A, SLC71A3P, COX6A2, ZNF675, FAM3D, TRIM54, HPSE, LMOD2, ZNF385D, MYL1, PCDHB11, SHE, CASQ1, GHR, MYLK4, EBF1, TNNI1,
SRL, GABPB2, HYCC2, C1orf210, MYBPC2, GTF2IP1, ZC3H8, LIPH, CFTR, RYR3, SNRNP48, SGSM1, DTD2, PCMTD1, FAM221B, CPEB3, SPTB, PRND, CXCR4, CLIC5, MYF6, TCF4, TATDN1, ARPP21, OGN,
ANGPTL1, ANKS1B, UBE2B, KMT2E, TNNC2, XIRP2, SCGB1D2, MTND2P24, PIP, ATAD2B, SEPTIN2P1, ARID4B, RP11-666A8.11, HJV, ARHGEF38, BMP3, MGP, ERBB4, FAM221A, MBNL2, CLK1, NOTCH4, ZC3H6, RPL37P4, C7,
MTCYBP16, ATP2A1, PIWIL1, EMCN, CSN3, ID4, RP11-444J21.2, FAM13C, SSPN, CA13, MTND1P23, MTCO1P3, TRDN, SCARF1, MCTP2, SLC15A1, SLC35A3, CFAP74, CACNB4, RP1-278E11.3, ZNF431, PRPF38B, CPEB4, RP11-390M11.1, ZNF677,
ABHD18, JCHAIN, FILIP1, ANKRD36C, PCDH8P1, CDK8, CD300LG, FBXO40, ATF7IP2, RPL35AP35, ZNF662, BCAS1, PEG3, KCNE1, CARD8, ZNF337, GLB1L3, FAM204A, MYOZ1, KRT13, SMR3B, CLDN8, KL, PCDHB4, TCAP,
RHOQP3, CA3, PDE6A, P2RY14, AK7, OCLN, NUDT4, TMEM100, ZNF726, NDUFA5, SLC19A3, HOMER2, CALCRL, OXGR1, MYB, CCDC152, NADK2, INSR, CLPX, BCL2L15, ZNF681, MEFV, LILRA6, SVIL, HIPK4,
ABO, SPRY1, ZBTB43, RASGRP3, N4BP2L1, RAB1A, RP11-263C16.2, KLHL31, RP11-497H16.7, LDB3, FFAR4, KIF6, CDC37L1, ZNF844, BKGD, CTD-2006C1.13, CHPT1, RGS22, KBTBD12, MPIG6B, CNKSR3, HOOK3, PER2, CLEC7A, TMEM266,
EEF1AKMT2, CHRNB4, RNPC3, H3P36, VEGFD, KCNN3, LIFR, SLC47A1, SLC60A2, CFHR1, RAB21, SPATA6L, LRIG2, AC006335.11, COL28A1, PRRG4, ART4, CTC-281F24.3, MEF2C, EIF4E, PIAS2, TTN, KCNG4, RPS6KA5, EFNA5
